# RNA 7-methylguanosine cap binding

Organism: Homo sapiens
Source: miEAA, miRPathDB GO Molecular function mature

microRNAs (10):
hsa-miR-1343-5p, hsa-miR-31-3p, hsa-miR-3144-5p, hsa-miR-34a-5p, hsa-miR-34c-3p, hsa-miR-4495, hsa-miR-4785, hsa-miR-6165, hsa-miR-6781-5p, hsa-miR-92b-5p
